INSM2 (INSM transcriptional repressor 2)
Homo sapiens, ChEA3 tissue library, skin

Content: genes co-expressed with the factor in samples of this tissue

Co-expressed genes (300):
MPZL3, RASGEF1B, TEX12, RP11-569G9.7, GLTP, YTHDC1, ID4, NAP1L2, ANKRD62P1, AC025335.1, GATM, PCMTD1, OTUD1, SIAH1, HAL, CLDN8, PPP4R3A, SLC28A3, PHYHIPL, TMPRSS11GP, GJA1, RP11-35D5.4, SLC19A2, AADACL2, NPY1R,
CD9, CD1A, RAB14, ZBTB43, H3-3A, TRA2A, RNF149, CPEB2, BTC, ELOVL7, CCDC152, MAF, CH507-9B2.9, KIF21A, HIPK1, NMNAT3, KLRF2, FBXW7, ZNF273, SDR9C7, NPTN, KCNJ1, YTHDF2, GCH1, MKRN1,
PLEKHF2, BTBD16, ELMOD1, FOXQ1, DEFB1, CLCN3, BCL11B, ZFAND6, RAB6A, ARHGEF35, CDX4, USP6, AXIN2, SPAG16, ANKRD46, ZC2HC1A, XK, UNC5CL, GABARAPL2, CLEC2A, CPEB3, MYCT1, POLR2M, ZBTB18, MAFB,
PDCD4, SRSF2, H3-3B, RERGL, ELL, LRRC1, NAB1, GIPC2, NECTIN4, NHLH2, IL22RA2, CLINT1, TFAP2C, ANGPTL5, CD1E, PCDHB4, TSPAN13, RP11-511I11.1, SH3BP2, PPP1R2, C11orf71, RMND5A, RTN1, HOOK1, PANK1,
PERP, CSTA, TRIT1, RAB1A, MEAF6, TPRG1, NDFIP2, CDC37L1, P2RY14, TUFT1, P2RY1, MTND5P26, RALA, SLC49A4, CCL15-CCL14, FAM135A, STK24, ARAP2, KL, PTGDR, CLDN16, PPM1B, TUSC1, GLCCI1, RNF11,
SMIM13, LDLRAD3, ITPRID2, MRFAP1L1, PREPL, LRIT2, BPIFC, WNT16, AP1AR, OTUD7A, LSM14A, MAP4K5, CTD-2290C23.1, MAT2B, TTC32, PPP1R14C, MBTD1, ZRANB2, KMT2E, AFTPH, CTD-2104P17.1, KDM2B, MYLK4, MTATP6P26, RAB11A,
YPEL2, CHPT1, ENDOU, FEM1B, TMPRSS11F, HECA, REEP1, CTNNBIP1, SRRM1, KRT77, NMU, AC005351.1, YOD1, C5orf46, FBXO3, PELI1, CNTD1, PAQR3, SMNDC1, NWD2, CA13, ETV3, ZNF711, ARGLU1, PTF1A,
TNFRSF13C, CLPX, RAB28P2, ACTR3BP4, TAF4B, GAN, HYCC2, TMEM100, ACADL, UBE2E2, VPS36, IL33, EGLN1, GNAI1, FAM25BP, ANKRD13C, RIOX2, HOPX, ITM2B, NEBL, PPP6C, TMEM255A, GCA, WIF1, CUL4A,
MIR1199, DNAJB6, MPP7, OR10A6, HESX1, NDUFA5, CTD-2287O16.1, KLF5, TET3, GPAT3, CAPZA3, TFAP2A, TMEM9B, YTHDF1, KLRA1P, PLA2G4D, VBP1, RPS4XP22, PCDHB10, GALNT1, RAB3D, SNX16, CLDND1, CLEC5A, RLIG1,
TPPP2, PRRC1, RAB11FIP1, FAM25G, RETREG1, OARD1, ZBTB6, GPBP1L1, OR14I1, SLC22A5, PCF11, PARD6B, GRIP1, VN1R69P, ZNF418, ARHGAP12, CLIP4, SPINK1, MMD, LENG9, SLC22A3, SS18L1, MTHFD2L, N4BP2L1, PRDM1,
C1orf210, TMEM168, CMPK1, PSMD5, INSYN2A, COIL, CYP4X1, ZNRF2, EEF1DP3, EAF1, FAM76B, LRATD1, MAP3K1, DLG5, SHTN1, BMP7, PEX11B, GSX2, IKZF5, RPL36AP43, MYO6, KIF13A, SNIP1, MTMR11, YTHDC2,
PTPRO, TANC1, GOLPH3, EGR3, MTCO2P11, PLEKHA1, RPS20, MYB, FBXO45, CNTNAP3B, XKRX, RP11-118B18.3, PROM2, NIPAL1, UBE4B, OR7E28P, ALG13, RPL23, SLC15A1, RABL2A, MAGT1, ABHD17B, GRHL2, ZNF548, ETV7
